Organism: Xenopus tropicalis
Source: Alliance of Genome Resources disease annotations
Evidence codes: IEA electronic annotation

Associated genes (1):
- tmem67 (transmembrane protein 67): implicated via orthology, IEA based on tmem67 (Dre)

Further genes annotated to more specific terms (2):
- notch3 (notch 3)
- zbtb16 (zinc finger and BTB domain containing 16)

Disease: meningocele
A spina bifida that is characterized by herniation of the meninges between the vertebrae.
Identifier: DOID:1088
Synonyms: Acquired Meningocele; acquired meningoceles; herniation of meninges; Meningeal Herniation; meningeal herniations; Meninges Herniation
Parent terms: is a spina bifida; is a enterocele
Child terms with annotated genes: caudal regression syndrome (1); lateral meningocele syndrome (1)
